regulation of B cell differentiation
Homo sapiens, Harmonizome dataset GO Biological Process Annotations 2025

Any process that modulates the frequency, rate or extent of B cell differentiation. (Gene Ontology, GO_0045577)

Link: http://amigo.geneontology.org/amigo/term/GO:0045577
Set type: biological process
Association: gene-biological process associations from curated gene annotations
Measurement: association by literature curation

Genes (20):
BTK, CD27, FCRL3, ID2, IKZF3, IL4I1, INHA, INHBA, INPP5D, MMP14, NCKAP1L, PPP2R3C, SFRP1, SLAMF8, SPI1, SYK, TLR9, XBP1, ZFP36L1, ZFP36L2
